# familial erythrocytosis 8

Organism: Danio rerio
Source: Alliance of Genome Resources disease annotations
Evidence codes: IEA electronic annotation

A primary polycythemia characterized by erythrocytosis and in some cases hemolytic anemia that has material basis in homozygous or compound heterozygous mutation in the BPGM gene on chromosome 7q33.

Associated genes (1):
- bpgm (2,3-bisphosphoglycerate mutase): implicated via orthology, IEA based on BPGM (Hsa)

Identifier: DOID:0111630
Synonyms: Bisphosphoglycerate Mutase Deficiency; BISPHOSPHOGLYCEROMUTASE DEFICIENCY; BPGM DEFICIENCY; DEFICIENCY OF BISPHOSPHOGLYCERATE MUTASE; diphosphoglycerate mutase deficiency of erythrocyte; DPGM deficiency
Parent terms: is a primary polycythemia; is a inherited metabolic disorder
